# Acute kidney injury

Organism: Homo sapiens
Source: DisGeNET, all sources
Class: Injury or Poisoning

Score 0.3 or more (102):
- ATP5F1B (ATP synthase F1 subunit beta)
- B2M (beta-2-microglobulin)
- BAX (BCL2 associated X, apoptosis regulator)
- CLU (clusterin)
- NQO1 (NAD(P)H quinone dehydrogenase 1)
- HBEGF (heparin binding EGF like growth factor)
- EGFR (epidermal growth factor receptor)
- GFER (growth factor, augmenter of liver regeneration)
- HMOX1 (heme oxygenase 1)
- HP (haptoglobin)
- LCN2 (lipocalin 2)
- MPO (myeloperoxidase)
- NFE2L2 (NFE2 like bZIP transcription factor 2)
- NOS3 (nitric oxide synthase 3)
- NPPA (natriuretic peptide A)
- PPARG (peroxisome proliferator activated receptor gamma)
- TLR4 (toll like receptor 4)
- SIRT1 (sirtuin 1)
- HAVCR1 (hepatitis A virus cellular receptor 1)
- C3 (complement C3)
- SLC22A12 (solute carrier family 22 member 12)
- A2M (alpha-2-macroglobulin)
- AFM (afamin)
- AHSG (alpha 2-HS glycoprotein)
- ALB (albumin)
- AMBP (alpha-1-microglobulin/bikunin precursor)
- AVP (arginine vasopressin)
- BDKRB2 (bradykinin receptor B2)
- CD44 (CD44 molecule (IN blood group))
- CCR5 (C-C motif chemokine receptor 5)
- CP (ceruloplasmin)
- CST3 (cystatin C)
- CYP2C19 (cytochrome P450 family 2 subfamily C member 19)
- CYP2C9 (cytochrome P450 family 2 subfamily C member 9)
- CYP2D6 (cytochrome P450 family 2 subfamily D member 6 (gene/pseudogene))
- EDN1 (endothelin 1)
- EPHX2 (epoxide hydrolase 2)
- EPO (erythropoietin)
- G6PD (glucose-6-phosphate dehydrogenase)
- GAS6 (growth arrest specific 6)
- GC (GC vitamin D binding protein)
- GSK3B (glycogen synthase kinase 3 beta)
- GSTA1 (glutathione S-transferase alpha 1)
- GSTM2 (glutathione S-transferase mu 2)
- GSTP1 (glutathione S-transferase pi 1)
- HBG2 (hemoglobin subunit gamma 2)
- HEXB (hexosaminidase subunit beta)
- HPX (hemopexin)
- HSPA1A (heat shock protein family A (Hsp70) member 1A)
- IFNA2 (interferon alpha 2)
- IGF1 (insulin like growth factor 1)
- IGFBP1 (insulin like growth factor binding protein 1)
- IL6 (interleukin 6)
- IL10 (interleukin 10)
- INS (insulin)
- KLK1 (kallikrein 1)
- KNG1 (kininogen 1)
- LRP2 (LDL receptor related protein 2)
- MTHFR (methylenetetrahydrofolate reductase)
- NFKB1 (nuclear factor kappa B subunit 1)
- NOS2 (nitric oxide synthase 2)
- ORM1 (orosomucoid 1)
- SERPINA1 (serpin family A member 1)
- PLG (plasminogen)
- POMC (proopiomelanocortin)
- SLC11A1 (solute carrier family 11 member 1)
- SOD1 (superoxide dismutase 1)
- SPP1 (secreted phosphoprotein 1)
- TF (transferrin)
- TFF3 (trefoil factor 3)
- TGFB1 (transforming growth factor beta 1)
- THBD (thrombomodulin)
- TLR2 (toll like receptor 2)
- TNF (tumor necrosis factor)
- TP53 (tumor protein p53)
- TTR (transthyretin)
- VEGFA (vascular endothelial growth factor A)
- RAPGEF3 (Rap guanine nucleotide exchange factor 3)
- GPNMB (glycoprotein nmb)
- FSTL1 (follistatin like 1)
- IL20 (interleukin 20)
- TNFRSF12A (TNF receptor superfamily member 12A)
- UGT1A9 (UDP glucuronosyltransferase family 1 member A9)
- UGT1A1 (UDP glucuronosyltransferase family 1 member A1)
- AMN (amnion associated transmembrane protein)
- SLC22A24 (solute carrier family 22 member 24)
- UOX (urate oxidase (pseudogene))
- MIRLET7I (microRNA let-7i)
- MIR10A (microRNA 10a)
- MIR122 (microRNA 122)
- MIR140 (microRNA 140)
- MIR143 (microRNA 143)
- MIR148A (microRNA 148a)
- MIR192 (microRNA 192)
- MIR215 (microRNA 215)
- MIR23A (microRNA 23a)
- MIR25 (microRNA 25)
- MIR30A (microRNA 30a)
- MIR30D (microRNA 30d)
- MIR99A (microRNA 99a)
- MIR146B (microRNA 146b)
- OCLN (occludin)

Score 0.1 to 0.3 (83):
ADRB2, ALAD, ALOX5, ANXA1, AR, ARG1, ARG2, AVPR1A, BAD, BCL2, BCL2L1, CAPN1, CASP1, CDKN1B, CRP, CYP2E1, CYP27B1, ACE, DDIT3, ECE1, EGF, EPAS1, FGA, FN1, MTOR,
GATM, GOT2, UTS2R, GSR, HIF1A, HES1, HSPA8, ICAM1, IGF1R, IL1B, LGALS3, MB, MET, NDUFB8, NOS1, NPPB, PKD2, PTAFR, PTGER4, PTGS2, RB1, SLC22A1, SLC22A2, TGFA, SCGB1A1,
XDH, HDAC3, HDAC5, PROCR, NES, FIS1, WNT4, EGLN1, MFN1, EGLN3, MIR26A1, CCND1, CFB, CACNA1S, FLT1, CFH, CFHR1, HNF4A, HPRT1, CFI, CD46, RYR1, SAA1, HNF1B, TCN2,
TRIM25, DGKE, CORIN, SLC26A1, CFHR3, LPIN1, STOX1, HELLPAR

UMLS: C2609414
